Organism: Drosophila melanogaster
Source: Alliance of Genome Resources curated wild-type expression

Genes expressed here (5):
- DIP-theta (Dpr-interacting protein theta): (adult stage, in situ reporter) PMID:30467080
- Vsx1 (Visual system homeobox 1): (adult stage, in situ reporter) PMID:21368278
- ChAT (Choline acetyltransferase): (adult stage, immunohistochemistry) PMID:24507194
- ort (ora transientless): (adult stage, in situ reporter) PMID:24507194; (adult stage, in situ reporter) PMID:24462039; 1 more
- DIP-gamma (Dpr-interacting protein gamma): (adult stage, in situ reporter) PMID:26687361

Structure: transmedullary neuron Tm5b
Transmedullary Tm5 neuron that extends two or three vertical main dendritic branches in the medulla, spanning around five columns, from which branches spread laterally into layers M3, M6 and M8 (Kind et al., 2021). It receives most of its inner (R7/R8) photoreceptor input from the R7 photoreceptors of pale ommatidia (Kind et al., 2021). Its axon innervates lobula layer 5 (Kind et al., 2021). It provides input to the lobula intrinsic neuron Li4 via many synapses (Lin et al., 2016). It is a cholinergic neuron (Karuppudurai et al., 2014).
Identifier: FBbt:00110073
Synonyms: Tm5b
Parent terms: is a transmedullary neuron Tm5; is a wide field transmedullary neuron; is a Notch ON hemilineage secondary neuron; is a adult cholinergic neuron
